# PD227105

Organism: Homo sapiens
Source: Probes & Drugs

Targets (4):
- IMPA1 (inositol monophosphatase 1): biochemical pActivity 5.5
- KDM4E (lysine demethylase 4E): biochemical pActivity 5.35
- MAPT (microtubule associated protein tau): biochemical pActivity 4.55
- PTPN11 (protein tyrosine phosphatase non-receptor type 11): biochemical pActivity 4.75
